Organism: Drosophila melanogaster
Source: TransmiR v3, ChIP-seq

Level 1: binding at a predicted promoter (63):
- dme-bantam
- dme-mir-10
- dme-mir-1001
- dme-mir-1003
- dme-mir-1013
- dme-mir-1015
- dme-mir-10404
- dme-mir-11
- dme-mir-12
- dme-mir-184
- dme-mir-2282
- dme-mir-2283
- dme-mir-2489
- dme-mir-2493
- dme-mir-2500
- dme-mir-275
- dme-mir-281-1
- dme-mir-281-2
- dme-mir-283
- dme-mir-303
- dme-mir-304
- dme-mir-305
- dme-mir-308
- dme-mir-315
- dme-mir-33
- dme-mir-3645
- dme-mir-375
- dme-mir-4913
- dme-mir-4940
- dme-mir-4943
- dme-mir-4945
- dme-mir-4949
- dme-mir-4955
- dme-mir-4956
- dme-mir-4957
- dme-mir-4958
- dme-mir-4960
- dme-mir-4962
- dme-mir-4965
- dme-mir-4967
- dme-mir-4968
- dme-mir-4972
- dme-mir-4977
- dme-mir-4978
- dme-mir-4980
- dme-mir-4981
- dme-mir-4983
- dme-mir-4985
- dme-mir-7
- dme-mir-8
- dme-mir-92a
- dme-mir-92b
- dme-mir-9372
- dme-mir-9373
- dme-mir-9374
- dme-mir-9377
- dme-mir-9379
- dme-mir-9384
- dme-mir-9388
- dme-mir-966
- dme-mir-967
- dme-mir-982
- dme-mir-998

Transcription factor: Myc
